Organism: Canis lupus familiaris
Source: Gene Ontology annotations
Aspect: biological process
Evidence codes: IEA electronic annotation

Genes annotated directly (2):
- PIP5KL1 (phosphatidylinositol-4-phosphate 5-kinase like 1): involved in, IEA
- PRELID1 (PRELI domain containing 1): involved in, IEA

GO term: negative regulation of mitochondrial membrane potential
Any process that stops, prevents, or reduces the frequency, rate or extent of establishment or extent of a mitochondrial membrane potential, the electric potential existing across any mitochondrial membrane arising from charges in the membrane itself and from the charges present in the media on either side of the membrane.
Identifier: GO:0010917
Synonyms: reduction of mitochondrial membrane potential
Parent terms: is a negative regulation of membrane potential; is a regulation of mitochondrial membrane potential
